Phenotype: resistance to chemicals: increased (toxaphene) (part 2 of 2)
Species: Saccharomyces cerevisiae S288C
Database: Saccharomyces Genome Database phenotype annotations
Parent terms: is a resistance to chemicals: increased

Genes whose perturbation gives this phenotype, continued:
- RPL2A (60S ribosomal protein uL2 RPL2A): null, homozygous diploid, systematic mutation set PMID:24260565
- UCC1: null, homozygous diploid, systematic mutation set PMID:24260565
- MCT1: null, homozygous diploid, systematic mutation set PMID:24260565
- YDL241W: null, homozygous diploid, systematic mutation set PMID:24260565
- MSH4: null, homozygous diploid, systematic mutation set PMID:24260565
- YDR249C: null, homozygous diploid, systematic mutation set PMID:24260565
- MET28: null, homozygous diploid, systematic mutation set PMID:24260565
- TOS1: null, homozygous diploid, systematic mutation set PMID:24260565
- NEJ1: null, homozygous diploid, systematic mutation set PMID:24260565
- YOL118C: null, homozygous diploid, systematic mutation set PMID:24260565
- SSN8: null, homozygous diploid, systematic mutation set PMID:24260565
- DIF1: null, homozygous diploid, systematic mutation set PMID:24260565
- GCG1: null, homozygous diploid, systematic mutation set PMID:24260565
- MMP1: null, homozygous diploid, systematic mutation set PMID:24260565
- RPS21A: null, homozygous diploid, systematic mutation set PMID:24260565
- BRR1: null, homozygous diploid, systematic mutation set PMID:24260565
- SWI5: null, homozygous diploid, systematic mutation set PMID:24260565
- YJR154W: null, homozygous diploid, systematic mutation set PMID:24260565
- ATG7: null, homozygous diploid, systematic mutation set PMID:24260565
- VPS28: null, homozygous diploid, systematic mutation set PMID:24260565
- CRN1: null, homozygous diploid, systematic mutation set PMID:24260565
- YPL071C: null, homozygous diploid, systematic mutation set PMID:24260565
- RPL9A: null, homozygous diploid, systematic mutation set PMID:24260565
- KAP123: null, homozygous diploid, systematic mutation set PMID:24260565
- BIL2: null, homozygous diploid, systematic mutation set PMID:24260565
- YER187W: null, homozygous diploid, systematic mutation set PMID:24260565
- LAM6: null, homozygous diploid, systematic mutation set PMID:24260565
- YLL032C: null, homozygous diploid, systematic mutation set PMID:24260565
- YOL162W: null, homozygous diploid, systematic mutation set PMID:24260565
- YML012C-A: null, homozygous diploid, systematic mutation set PMID:24260565
- FRE7: null, homozygous diploid, systematic mutation set PMID:24260565
- ESC2: null, homozygous diploid, systematic mutation set PMID:24260565
- YOL160W: null, homozygous diploid, systematic mutation set PMID:24260565
- TOP1: null, homozygous diploid, systematic mutation set PMID:24260565
- CTF3: null, homozygous diploid, systematic mutation set PMID:24260565
- PDR8: null, homozygous diploid, systematic mutation set PMID:24260565
- BUD9: null, homozygous diploid, systematic mutation set PMID:24260565
- MNL2: null, homozygous diploid, systematic mutation set PMID:24260565
- FCY22: null, homozygous diploid, systematic mutation set PMID:24260565
- HXT8: null, homozygous diploid, systematic mutation set PMID:24260565
- VPS38 (Vps38p): null, homozygous diploid, systematic mutation set PMID:24260565
- DCN1: null, homozygous diploid, systematic mutation set PMID:24260565
- RPL38 (60S ribosomal protein eL38 RPL38): null, homozygous diploid, systematic mutation set PMID:24260565
- POM34 (Pom34p): null, homozygous diploid, systematic mutation set PMID:24260565
- SSF1: null, homozygous diploid, systematic mutation set PMID:24260565
- CNL1: null, homozygous diploid, systematic mutation set PMID:24260565
- YLR112W: null, homozygous diploid, systematic mutation set PMID:24260565
- IES3: null, homozygous diploid, systematic mutation set PMID:24260565
- YFR018C (uncharacterized protein): null, homozygous diploid, systematic mutation set PMID:24260565
- DNM1 (dynamin-related GTPase DNM1): null, homozygous diploid, systematic mutation set PMID:24260565
- SUL2: null, homozygous diploid, systematic mutation set PMID:24260565
- EXG1 (glucan 1,3-beta-glucosidase): null, homozygous diploid, systematic mutation set PMID:24260565
- RSC2: null, homozygous diploid, systematic mutation set PMID:24260565
- RPL2B (60S ribosomal protein uL2 RPL2B): null, homozygous diploid, systematic mutation set PMID:24260565
- PIH1: null, homozygous diploid, systematic mutation set PMID:24260565
- FRE8: null, homozygous diploid, systematic mutation set PMID:24260565
- DSE1: null, homozygous diploid, systematic mutation set PMID:24260565
- ACF2: null, homozygous diploid, systematic mutation set PMID:24260565
- YMR114C (putative peptide hydrolase): null, homozygous diploid, systematic mutation set PMID:24260565
- ISC10: null, homozygous diploid, systematic mutation set PMID:24260565
- MTC1 (DUF5427 domain-containing protein MTC1): null, homozygous diploid, systematic mutation set PMID:24260565
- SAS5: null, homozygous diploid, systematic mutation set PMID:24260565
- YML116W-A: null, homozygous diploid, systematic mutation set PMID:24260565
- YPR170C: null, homozygous diploid, systematic mutation set PMID:24260565
- RPL13A: null, homozygous diploid, systematic mutation set PMID:24260565
- GEP3 (Gep3p): null, homozygous diploid, systematic mutation set PMID:24260565
- THI73: null, homozygous diploid, systematic mutation set PMID:24260565
- CCW12: null, homozygous diploid, systematic mutation set PMID:24260565
- FIG1: null, homozygous diploid, systematic mutation set PMID:24260565
- DPB4 (DNA polymerase epsilon noncatalytic subunit): null, homozygous diploid, systematic mutation set PMID:24260565
- KSS1: null, homozygous diploid, systematic mutation set PMID:24260565
- YLR345W: null, homozygous diploid, systematic mutation set PMID:24260565
- MRP1: null, homozygous diploid, systematic mutation set PMID:24260565
- LDB16: null, homozygous diploid, systematic mutation set PMID:24260565
- LMO1: null, homozygous diploid, systematic mutation set PMID:24260565
- LHS1: null, homozygous diploid, systematic mutation set PMID:24260565
- GLC8: null, homozygous diploid, systematic mutation set PMID:24260565
- PCL8: null, homozygous diploid, systematic mutation set PMID:24260565
- YMR052C-A: null, homozygous diploid, systematic mutation set PMID:24260565
- RCK2: null, homozygous diploid, systematic mutation set PMID:24260565
- HPM1: null, homozygous diploid, systematic mutation set PMID:24260565
- EAF7: null, homozygous diploid, systematic mutation set PMID:24260565
- MEF1: null, homozygous diploid, systematic mutation set PMID:24260565
- ECM7: null, homozygous diploid, systematic mutation set PMID:24260565
- VPS36: null, homozygous diploid, systematic mutation set PMID:24260565
- RPS24B: null, homozygous diploid, systematic mutation set PMID:24260565
- SNF7: null, homozygous diploid, systematic mutation set PMID:24260565
- APS1: null, homozygous diploid, systematic mutation set PMID:24260565
- INP1: null, homozygous diploid, systematic mutation set PMID:24260565
- PTH4: null, homozygous diploid, systematic mutation set PMID:24260565
- COA4: null, homozygous diploid, systematic mutation set PMID:24260565
- KTR2: null, homozygous diploid, systematic mutation set PMID:24260565
- MRPL39: null, homozygous diploid, systematic mutation set PMID:24260565
- SAM1: null, homozygous diploid, systematic mutation set PMID:24260565
- KIN1: null, homozygous diploid, systematic mutation set PMID:24260565
- HXT5: null, homozygous diploid, systematic mutation set PMID:24260565
- YKL070W: null, homozygous diploid, systematic mutation set PMID:24260565
- PST1: null, homozygous diploid, systematic mutation set PMID:24260565
- SDD1: null, homozygous diploid, systematic mutation set PMID:24260565
- TMA7 (Tma7p): null, homozygous diploid, systematic mutation set PMID:24260565
- DPB3: null, homozygous diploid, systematic mutation set PMID:24260565
- NHX1: null, homozygous diploid, systematic mutation set PMID:24260565
- RCI50: null, homozygous diploid, systematic mutation set PMID:24260565
- YBL065W: null, homozygous diploid, systematic mutation set PMID:24260565
- MGP12: null, homozygous diploid, systematic mutation set PMID:24260565
- ZRT2: null, homozygous diploid, systematic mutation set PMID:24260565
- SPO77: null, homozygous diploid, systematic mutation set PMID:24260565
- MNT2 (alpha-1,3-mannosyltransferase MNT2): null, homozygous diploid, systematic mutation set PMID:24260565
- YML094C-A: null, homozygous diploid, systematic mutation set PMID:24260565
- TMA22: null, homozygous diploid, systematic mutation set PMID:24260565
- YNL266W: null, homozygous diploid, systematic mutation set PMID:24260565
- DGR2: null, homozygous diploid, systematic mutation set PMID:24260565
- PUB1: null, homozygous diploid, systematic mutation set PMID:24260565
- YBR277C: null, homozygous diploid, systematic mutation set PMID:24260565
- TPO1: null, homozygous diploid, systematic mutation set PMID:24260565
- URA7: null, homozygous diploid, systematic mutation set PMID:24260565
- YDR274C: null, homozygous diploid, systematic mutation set PMID:24260565
- BIL1 (Bil1p): null, homozygous diploid, systematic mutation set PMID:24260565
- NQM1: null, homozygous diploid, systematic mutation set PMID:24260565
- HOS4: null, homozygous diploid, systematic mutation set PMID:24260565
- INA22: null, homozygous diploid, systematic mutation set PMID:24260565
- THI6: null, homozygous diploid, systematic mutation set PMID:24260565
- MLH2: null, homozygous diploid, systematic mutation set PMID:24260565
- FDC1: null, homozygous diploid, systematic mutation set PMID:24260565
- ECM3: null, homozygous diploid, systematic mutation set PMID:24260565
- YDR340W: null, homozygous diploid, systematic mutation set PMID:24260565
- PPM1: null, homozygous diploid, systematic mutation set PMID:24260565
- NYV1: null, homozygous diploid, systematic mutation set PMID:24260565
- CPR7: null, homozygous diploid, systematic mutation set PMID:24260565
- VAC14: null, homozygous diploid, systematic mutation set PMID:24260565
- TRX1 (thioredoxin TRX1): null, homozygous diploid, systematic mutation set PMID:24260565
- YCR101C: null, homozygous diploid, systematic mutation set PMID:24260565
- AIP5: null, homozygous diploid, systematic mutation set PMID:24260565
- ECI1: null, homozygous diploid, systematic mutation set PMID:24260565
- STE23: null, homozygous diploid, systematic mutation set PMID:24260565
- RRT13: null, homozygous diploid, systematic mutation set PMID:24260565
- YMR135W-A: null, homozygous diploid, systematic mutation set PMID:24260565
- PFK26: null, homozygous diploid, systematic mutation set PMID:24260565
- FPR1: null, homozygous diploid, systematic mutation set PMID:24260565
- SBE2: null, homozygous diploid, systematic mutation set PMID:24260565
- BUD31: null, homozygous diploid, systematic mutation set PMID:24260565
- YPR063C: null, homozygous diploid, systematic mutation set PMID:24260565
- CYK3: null, homozygous diploid, systematic mutation set PMID:24260565
- MDH1: null, homozygous diploid, systematic mutation set PMID:24260565
- YKL147C: null, homozygous diploid, systematic mutation set PMID:24260565
- YEL028W: null, homozygous diploid, systematic mutation set PMID:24260565
- MSN1: null, homozygous diploid, systematic mutation set PMID:24260565
- RPS28B: null, homozygous diploid, systematic mutation set PMID:24260565
- YPR012W: null, homozygous diploid, systematic mutation set PMID:24260565
- HIS1: null, homozygous diploid, systematic mutation set PMID:24260565
- FIR1: null, homozygous diploid, systematic mutation set PMID:24260565
- SUT1: null, homozygous diploid, systematic mutation set PMID:24260565
- REX2: null, homozygous diploid, systematic mutation set PMID:24260565
- YLR434C: null, homozygous diploid, systematic mutation set PMID:24260565
- SGE1 (Sge1p): null, homozygous diploid, systematic mutation set PMID:24260565
- NFU1: null, homozygous diploid, systematic mutation set PMID:24260565
- YLR177W: null, homozygous diploid, systematic mutation set PMID:24260565
- ULI1: null, homozygous diploid, systematic mutation set PMID:24260565
- SWC5: null, homozygous diploid, systematic mutation set PMID:24260565
- YBR134W: null, homozygous diploid, systematic mutation set PMID:24260565
- CSC1: null, homozygous diploid, systematic mutation set PMID:24260565
- IGD1: null, homozygous diploid, systematic mutation set PMID:24260565
- SSN2: null, homozygous diploid, systematic mutation set PMID:24260565
- YPR196W: null, homozygous diploid, systematic mutation set PMID:24260565
- VPS21: null, homozygous diploid, systematic mutation set PMID:24260565
- ALT1: null, homozygous diploid, systematic mutation set PMID:24260565
- YHB1 (flavohemoglobin): null, homozygous diploid, systematic mutation set PMID:24260565
- DLD3: null, homozygous diploid, systematic mutation set PMID:24260565
- DOT1: null, homozygous diploid, systematic mutation set PMID:24260565
- HRD3: null, homozygous diploid, systematic mutation set PMID:24260565
- CRR1: null, homozygous diploid, systematic mutation set PMID:24260565
- YDL199C: null, homozygous diploid, systematic mutation set PMID:24260565
- INO4: null, homozygous diploid, systematic mutation set PMID:24260565
- ATG33: null, homozygous diploid, systematic mutation set PMID:24260565
- RNP1: null, homozygous diploid, systematic mutation set PMID:24260565
- HNT3: null, homozygous diploid, systematic mutation set PMID:24260565
- PDR17: null, homozygous diploid, systematic mutation set PMID:24260565
- GND2: null, homozygous diploid, systematic mutation set PMID:24260565
- YLR334C: null, homozygous diploid, systematic mutation set PMID:24260565
- OMA1: null, homozygous diploid, systematic mutation set PMID:24260565
- SLM2: null, homozygous diploid, systematic mutation set PMID:24260565
- INA1: null, homozygous diploid, systematic mutation set PMID:24260565
- SPE4: null, homozygous diploid, systematic mutation set PMID:24260565
- PCL2: null, homozygous diploid, systematic mutation set PMID:24260565
- ELP4: null, homozygous diploid, systematic mutation set PMID:24260565
- ATG39: null, homozygous diploid, systematic mutation set PMID:24260565
- HMG2: null, homozygous diploid, systematic mutation set PMID:24260565
- VPS24: null, homozygous diploid, systematic mutation set PMID:24260565
- APN2: null, homozygous diploid, systematic mutation set PMID:24260565
- SRO77: null, homozygous diploid, systematic mutation set PMID:24260565
- SCO1: null, homozygous diploid, systematic mutation set PMID:24260565
- BMT2 (25S rRNA (adenine2142-N1)-methyltransferase): null, homozygous diploid, systematic mutation set PMID:24260565
- NVJ3: null, homozygous diploid, systematic mutation set PMID:24260565
- PGM2: null, homozygous diploid, systematic mutation set PMID:24260565
- FYV7: null, homozygous diploid, systematic mutation set PMID:24260565
- YBR027C: null, homozygous diploid, systematic mutation set PMID:24260565
- SKT5: null, homozygous diploid, systematic mutation set PMID:24260565
- DOA1: null, homozygous diploid, systematic mutation set PMID:24260565
- SRO9: null, homozygous diploid, systematic mutation set PMID:24260565
- MRPS8: null, homozygous diploid, systematic mutation set PMID:24260565
- BTS1: null, homozygous diploid, systematic mutation set PMID:24260565
- MIC27: null, homozygous diploid, systematic mutation set PMID:24260565
- RPS7A: null, homozygous diploid, systematic mutation set PMID:24260565
- SLM4: null, homozygous diploid, systematic mutation set PMID:24260565
- UBR2: null, homozygous diploid, systematic mutation set PMID:24260565
- ATG45: null, homozygous diploid, systematic mutation set PMID:24260565
- SFH5: null, homozygous diploid, systematic mutation set PMID:24260565
- POM33: null, homozygous diploid, systematic mutation set PMID:24260565
- RFU1: null, homozygous diploid, systematic mutation set PMID:24260565
- YDR415C: null, homozygous diploid, systematic mutation set PMID:24260565
- BNA5: null, homozygous diploid, systematic mutation set PMID:24260565
- DPH6: null, homozygous diploid, systematic mutation set PMID:24260565
- NUP170: null, homozygous diploid, systematic mutation set PMID:24260565
- IKI3 (Elongator subunit IKI3): null, homozygous diploid, systematic mutation set PMID:24260565
- MUM2: null, homozygous diploid, systematic mutation set PMID:24260565
- YBL096C: null, homozygous diploid, systematic mutation set PMID:24260565
- TMT1: null, homozygous diploid, systematic mutation set PMID:24260565
- UPC2: null, homozygous diploid, systematic mutation set PMID:24260565
- URH1: null, homozygous diploid, systematic mutation set PMID:24260565
- YIL060W: null, homozygous diploid, systematic mutation set PMID:24260565
- ISR1: null, homozygous diploid, systematic mutation set PMID:24260565
- ACE2: null, homozygous diploid, systematic mutation set PMID:24260565
- CAD1 (Cad1p): null, homozygous diploid, systematic mutation set PMID:24260565
- YLR349W: null, homozygous diploid, systematic mutation set PMID:24260565
- NUP133: null, homozygous diploid, systematic mutation set PMID:24260565
- APC9 (anaphase promoting complex subunit 9): null, homozygous diploid, systematic mutation set PMID:24260565
- IRC20: null, homozygous diploid, systematic mutation set PMID:24260565
- OSH6 (oxysterol-binding protein OSH6): null, homozygous diploid, systematic mutation set PMID:24260565
- MPF1: null, homozygous diploid, systematic mutation set PMID:24260565
- COS6: null, homozygous diploid, systematic mutation set PMID:24260565
- XYL2: null, homozygous diploid, systematic mutation set PMID:24260565
- SIL1: null, homozygous diploid, systematic mutation set PMID:24260565
- RIM9: null, homozygous diploid, systematic mutation set PMID:24260565
- OPY1: null, homozygous diploid, systematic mutation set PMID:24260565
- PFF1: null, homozygous diploid, systematic mutation set PMID:24260565
- FCY2: null, homozygous diploid, systematic mutation set PMID:24260565
- MET16: null, homozygous diploid, systematic mutation set PMID:24260565
- CAF20: null, homozygous diploid, systematic mutation set PMID:24260565
- YPR014C: null, homozygous diploid, systematic mutation set PMID:24260565
- NRS1: null, homozygous diploid, systematic mutation set PMID:24260565
- YLR031W: null, homozygous diploid, systematic mutation set PMID:24260565
- MRPL40: null, homozygous diploid, systematic mutation set PMID:24260565
- VPS9: null, homozygous diploid, systematic mutation set PMID:24260565
- YOR199W: null, homozygous diploid, systematic mutation set PMID:24260565
- TPK1 (cAMP-dependent protein kinase catalytic subunit TPK1): null, homozygous diploid, systematic mutation set PMID:24260565
- SAE2: null, homozygous diploid, systematic mutation set PMID:24260565
- ARA1: null, homozygous diploid, systematic mutation set PMID:24260565
- CYM1: null, homozygous diploid, systematic mutation set PMID:24260565
- CTS1 (chitinase): null, homozygous diploid, systematic mutation set PMID:24260565
- CUP2: null, homozygous diploid, systematic mutation set PMID:24260565
- RPL24A: null, homozygous diploid, systematic mutation set PMID:24260565
- MUP1: null, homozygous diploid, systematic mutation set PMID:24260565
- ACL1: null, homozygous diploid, systematic mutation set PMID:24260565
- YMR245W: null, homozygous diploid, systematic mutation set PMID:24260565
- YBR013C: null, homozygous diploid, systematic mutation set PMID:24260565
- YLL044W: null, homozygous diploid, systematic mutation set PMID:24260565
- CHS7: null, homozygous diploid, systematic mutation set PMID:24260565
- EFT1: null, homozygous diploid, systematic mutation set PMID:24260565
- ROM2: null, homozygous diploid, systematic mutation set PMID:24260565
- MRX8: null, homozygous diploid, systematic mutation set PMID:24260565
- YJR038C: null, homozygous diploid, systematic mutation set PMID:24260565
- ECM19: null, homozygous diploid, systematic mutation set PMID:24260565
- ECM22: null, homozygous diploid, systematic mutation set PMID:24260565
- YEH2: null, homozygous diploid, systematic mutation set PMID:24260565
- ENT1: null, homozygous diploid, systematic mutation set PMID:24260565
- ALY1: null, homozygous diploid, systematic mutation set PMID:24260565
- SYH1: null, homozygous diploid, systematic mutation set PMID:24260565
- YOR186W (uncharacterized protein): null, homozygous diploid, systematic mutation set PMID:24260565
- TSA2: null, homozygous diploid, systematic mutation set PMID:24260565
- YNL226W: null, homozygous diploid, systematic mutation set PMID:24260565
- TAZ1: null, homozygous diploid, systematic mutation set PMID:24260565
